Organism: Homo sapiens
Source: Enrichr library GTEx Tissues V8 2023
Set type: genes expressed above or below average in a tissue or tissue sample
Resource: https://gtexportal.org/home/

Up-regulated or higher (100):
DAAM2 ANKS1A TPM1 KLHL23 DNAH11 KCNMB1 DPYSL3 SLC2A12 PPP1R12A SEMA3A SYNM INPP5A HDAC9 CACNA1H COL4A5 COL4A6 DGKG GPC4 NKX6-1 HOXA4 KITLG ARSB CBLL1 SLITRK3 ABCC1
WWTR1 PARVA ARMC9 SCUBE1 REEP1 CSRP1 CST5 PCDHAC1 GRPR SYNPO2 CACNB2 AARD PGM5 CNTNAP3 RGMB CHRM3 ALDH1B1 ARHGAP10 MYLK S1PR3 ITGA1 SEMA3E PALLD ACTG2 ARHGEF26
STON1 MYH11 CYSLTR1 KIAA0753 SLC27A6 FOXF2 CNTNAP3B SACK1D PRUNE2 HLF SMTN ANTXR2 WLS RARB OCRL LSM11 KANK2 SLMAP LPP MYL9 NKD1 JPH2 NRP2 SYNC TTC23
NTN1 FLNA ADRB3 TRPC6 BTC PYGB FNBP1 PLEKHO1 IGSF9B HPSE2 LHCGR SYDE2 FBXO30 RAB4A CALD1 EPHA7 SGMS2 PPP1R12B EML1 RAP1A MXI1 SORBS1 ACTN1 HTR2B TPBG

Gene set: Esophagus - Muscularis Female 30-39
